Organism: Canis lupus familiaris
Source: Gene Ontology annotations
Aspect: biological process
Evidence codes: IEA electronic annotation

Genes annotated directly (1):
- TNF (tumor necrosis factor): involved in, IEA

GO term: chronic inflammatory response to antigenic stimulus
A chronic inflammatory response to an antigenic stimulus. A chronic inflammatory response persists indefinitely during days, weeks, or months in the life of an individual.
Identifier: GO:0002439
Parent terms: is a inflammatory response to antigenic stimulus; is a chronic inflammatory response
